GO term: angiotensin type I receptor activity
Species: Sus scrofa
Database: Gene Ontology annotations
Description: An angiotensin receptor activity that acts via Gq-mediated activation of phospholipase C followed by phosphoinositide hydrolysis and Ca2+ signaling, and may act via additional signaling mechanisms.
Identifier: GO:0001596
Synonyms: PLC-activating angiotensin receptor activity
Parent terms: is a angiotensin receptor activity
Aspect: molecular function
Evidence codes: IBA biological aspect of ancestor; IDA direct assay; IEA electronic annotation

Genes annotated directly (1):
- AGTR1 (angiotensin II receptor type 1): enables, IDA PMID:8491254; IBA; IEA
